PTTG1
Homo sapiens, miEAA, NPInter precursor

microRNAs (2):
- hsa-mir-26a-1
- hsa-mir-320a
